# Fetal Development-L2-Muscle-Schwann Cells

Organism: Homo sapiens
Source: Enrichr library Azimuth 2023
Set type: marker genes of a cell type
Resource: https://azimuth.hubmapconsortium.org/

Genes (9):
POU3F1, CDH19, SOX10, TNNC2, PLP1, FOXD3, MYH3, MYL11, FSTL5
